Organism: Rattus norvegicus
Source: Gene Ontology annotations
Aspect: biological process
Evidence codes: IEA electronic annotation; ISO sequence orthology

Genes annotated directly (2):
- Phf2 (PHD finger protein 2): involved in, IEA; ISO
- Phf8 (PHD finger protein 8): involved in, ISO

GO term: negative regulation of rDNA heterochromatin formation
Any process that decreases the rate, frequency, or extent of ribosomal DNA heterochromatin formation.
Identifier: GO:0061188
Synonyms: negative regulation of ribosomal DNA heterochromatin assembly; negative regulation of ribosomal DNA heterochromatin formation
Parent terms: is a negative regulation of heterochromatin formation; is a regulation of rDNA heterochromatin formation
Regulates: negatively regulates rDNA heterochromatin formation
